Disease: distal arthrogryposis
Species: Xenopus tropicalis
Database: Alliance of Genome Resources disease annotations
Description: A muscle tissue disease characterized by congenital joint contractures of hand and feet.
Identifier: DOID:0050646
Synonyms: distal arthrogryposis multiplex congenita
Parent terms: is a arthrogryposis multiplex congenita; is a muscle tissue disease
Child terms with annotated genes: distal arthrogryposis type 5D (1); congenital contractural arachnodactyly (1); distal arthrogryposis type 1 (19); distal arthrogryposis type 7 (1); Freeman-Sheldon syndrome (16); distal arthrogryposis type 3 (1); distal arthrogryposis type 5 (2); Schaaf-Yang syndrome (2); Distal Arthrogryposis Type 2 (19)
Evidence codes: IEA electronic annotation

Associated genes (24):
- adamts15 (ADAM metallopeptidase with thrombospondin type 1 motif 15): implicated via orthology, IEA based on ADAMTS15 (Hsa)
- ecel1 (endothelin converting enzyme-like 1): implicated via orthology, IEA based on Ecel1 (Mmu)
- fbn2 (fibrillin 2 (congenital contractural arachnodactyly)): implicated via orthology, IEA based on Fbn2 (Mmu)
- LOC100485637 (myosin-7): implicated via orthology, IEA based on Mhc (Dme), smyhc1 (Dre)
- LOC100493121 (myosin-4): implicated via orthology, IEA based on Mhc (Dme)
- LOC100495065 (myosin-3): implicated via orthology, IEA based on Mhc (Dme)
- LOC100495212 (myosin-4-like): implicated via orthology, IEA based on Mhc (Dme)
- LOC100495802 (myosin-4-like): implicated via orthology, IEA based on Mhc (Dme)
- LOC100495968 (myosin-4): implicated via orthology, IEA based on Mhc (Dme)
- LOC101730386 (myosin-4-like): implicated via orthology, IEA based on Mhc (Dme)
- met (MET proto-oncogene, receptor tyrosine kinase): implicated via orthology, IEA based on MET (Hsa)
- mybpc1 (myosin binding protein C1): implicated via orthology, IEA based on mybpc1 (Dre)
- myh13 (myosin, heavy chain 13, skeletal muscle): implicated via orthology, IEA based on Mhc (Dme)
- myh15 (myosin heavy chain 15): implicated via orthology, IEA based on Mhc (Dme)
- myh2 (myosin, heavy chain 2, skeletal muscle, adult): implicated via orthology, IEA based on Mhc (Dme)
- myh3 (myosin, heavy chain 3, skeletal muscle, embryonic): implicated via orthology, IEA based on Mhc (Dme)
- myh4 (myosin, heavy chain 4, skeletal muscle): implicated via orthology, IEA based on Mhc (Dme)
- myh4l (myosin heavy chain 4 like): implicated via orthology, IEA based on Mhc (Dme)
- myh7b (myosin, heavy chain 7B, cardiac muscle, beta): implicated via orthology, IEA based on Mhc (Dme)
- myh7l (myosin, heavy chain 7, cardiac muscle, beta): implicated via orthology, IEA based on Mhc (Dme)
- myh8 (myosin, heavy chain 8, skeletal muscle, perinatal): implicated via orthology, IEA based on Mhc (Dme)
- piezo2 (piezo-type mechanosensitive ion channel component 2): implicated via orthology, IEA based on PIEZO2 (Hsa)
- tnni2 (troponin I2, fast skeletal type): implicated via orthology, IEA based on Tnni2 (Mmu)
- tpm2 (tropomyosin 2): implicated via orthology, IEA based on TPM2 (Hsa)

Further genes annotated to more specific terms (5):
piezo1, cyfip1, nsmce3, myl11, tnnt3
